Organism: Homo sapiens
Source: Harmonizome dataset DGIdb Drug Targets 2026
Set type: drug
Association: protein-drug associations by data aggregation and curation
Measurement: association by data aggregation

Genes (15):
- DRD4 (dopamine receptor D4)
- RAD52 (RAD52 DNA repair protein)
- NPSR1 (neuropeptide S receptor 1)
- DRD3 (dopamine receptor D3)
- MPHOSPH8 (M-phase phosphoprotein 8)
- HTR2C (5-hydroxytryptamine receptor 2C)
- HTR2A (5-hydroxytryptamine receptor 2A)
- DRD2 (dopamine receptor D2)
- ATXN2 (ataxin 2)
- BAZ2B (bromodomain adjacent to zinc finger domain 2B)
- KCNH2 (potassium voltage-gated channel subfamily H member 2)
- IDH1 (isocitrate dehydrogenase (NADP(+)) 1)
- KDM4A (lysine demethylase 4A)
- TP53 (tumor protein p53)
- EHMT2 (euchromatic histone lysine methyltransferase 2)

Gene set: THIORIDAZINE HYDROCHLORIDE
Link: https://dgidb.org/results?searchType=drug&searchTerms=THIORIDAZINE HYDROCHLORIDE
